Phenotype: hypophyseal fenestra
Species: Danio rerio
Database: ZFIN single-gene phenotypes, by affected structure or process
Description: Space enclosed by the trabeculae cranii.  The anterior tip of the notochord extends into the posterior region of the hypophyseal fenestra.
Identifier: ZFA:0005625
Synonyms: hypophyseal fenestrae
Parent terms: is a foramen
Aspect: zebrafish anatomy

Genes whose perturbation gives this phenotype (3):
- gpc4 (glypican 4): (increased size) gpc4<m818/m818> ZDB-PUB-090929-7
- crispld2 (cysteine rich secretory protein LCCL domain containing 2): (absent) WT + MO1-crispld2 ZDB-PUB-120815-13; (absent) WT + MO3-crispld2 ZDB-PUB-120815-13; (decreased size) WT + MO2-crispld2 ZDB-PUB-120815-13; 1 more
- prdm5 (PR domain containing 5): (increased width) prdm5<hi61Tg/hi61Tg> ZDB-PUB-121120-12
